Organism: Homo sapiens
Source: Harmonizome dataset CTD Gene-Chemical Interactions
Set type: chemical
Association: gene-chemical associations by manual literature curation
Measurement: association by literature curation

Genes (9):
ALDH1A1 ALDH2 ALDH3A1 ALDH3B1 CA2 CEL CES1 CES3 PON1

Gene set: 4-nitrophenyl acetate
Link: http://ctdbase.org/detail.go?type=chem&acc=C008642
